Organism: Homo sapiens
Source: Enrichr library GeDiPNet 2023
Set type: genes associated with a disease
Resource: http://gedipnet.bicnirrh.res.in/

Genes (15):
- PKD1L1 (polycystin 1 like 1, transient receptor potential channel interacting)
- CHD7 (chromodomain helicase DNA binding protein 7)
- EOGT (EGF domain specific O-linked N-acetylglucosamine transferase)
- GDF1 (growth differentiation factor 1)
- DVL3 (dishevelled segment polarity protein 3)
- TMEM94 (transmembrane protein 94)
- STRA6 (signaling receptor and transporter of retinol STRA6)
- ARHGAP31 (Rho GTPase activating protein 31)
- RBPJ (recombination signal binding protein for immunoglobulin kappa J region)
- DOCK6 (dedicator of cytokinesis 6)
- CRELD1 (CRELD disulfide isomerase 1)
- MMP21 (matrix metallopeptidase 21)
- NOTCH1 (notch receptor 1)
- FADD (Fas associated via death domain)
- DLL4 (delta like canonical Notch ligand 4)

Gene list: Congenital Atresia Of Pulmonary Artery
